Set: cardiac ventricle development
Species: Homo sapiens
Database: Harmonizome dataset GO Biological Process Annotations 2025
Description: The process whose specific outcome is the progression of a cardiac ventricle over time, from its formation to the mature structure. A cardiac ventricle receives blood from a cardiac atrium and pumps it out of the heart. (Gene Ontology, GO_0003231)
Link: http://amigo.geneontology.org/amigo/term/GO:0003231
Set type: biological process
Association: gene-biological process associations from curated gene annotations
Measurement: association by literature curation

Genes (21):
- DAND5 (DAN domain BMP antagonist family member 5)
- DLL4 (delta like canonical Notch ligand 4)
- ENG (endoglin)
- GATA3 (GATA binding protein 3)
- GATA4 (GATA binding protein 4)
- GJA5 (gap junction protein alpha 5)
- HECTD1 (HECT domain E3 ubiquitin protein ligase 1)
- HEY1 (hes related family bHLH transcription factor with YRPW motif 1)
- HEY2 (hes related family bHLH transcription factor with YRPW motif 2)
- HEYL (hes related family bHLH transcription factor with YRPW motif like)
- LOC102724023 (glutamine amidotransferase class 1 domain containing 3B)
- MATR3 (matrin 3)
- MDM4 (MDM4 regulator of p53)
- NACA (nascent polypeptide associated complex subunit alpha)
- NOTCH1 (notch receptor 1)
- PDE2A (phosphodiesterase 2A)
- SALL1 (spalt like transcription factor 1)
- SCN5A (sodium voltage-gated channel alpha subunit 5)
- STRA6 (signaling receptor and transporter of retinol STRA6)
- TBX5 (T-box transcription factor 5)
- TMEM65 (transmembrane protein 65)
